Organism: Homo sapiens
Source: Enrichr library CellMarker Augmented 2021
Set type: marker genes of a cell type
Resource: http://biocc.hrbmu.edu.cn/CellMarker/

Genes (100):
- ABCC3 (ATP binding cassette subfamily C member 3)
- ABCD1 (ATP binding cassette subfamily D member 1)
- ADAMTSL4 (ADAMTS like 4)
- AGPAT2 (1-acylglycerol-3-phosphate O-acyltransferase 2)
- ANPEP (alanyl aminopeptidase, membrane)
- APOL1 (apolipoprotein L1)
- B4GALT1 (beta-1,4-galactosyltransferase 1)
- BATF2 (basic leucine zipper ATF-like transcription factor 2)
- BCL3 (BCL3 transcription coactivator)
- BHLHE40 (basic helix-loop-helix family member e40)
- C1R (complement C1r)
- C1RL (complement C1r subcomponent like)
- C3 (complement C3)
- CEBPB (CCAAT enhancer binding protein beta)
- CFB (complement factor B)
- CIMAP1B (ciliary microtubule associated protein 1B)
- CLCF1 (cardiotrophin like cytokine factor 1)
- CLDN23 (claudin 23)
- CSF1 (colony stimulating factor 1)
- CTSA (cathepsin A)
- CTSB (cathepsin B)
- CTSD (cathepsin D)
- CTSZ (cathepsin Z)
- CXCL1 (C-X-C motif chemokine ligand 1)
- CXCL16 (C-X-C motif chemokine ligand 16)
- DRAM1 (DNA damage regulated autophagy modulator 1)
- EHD4 (EH domain containing 4)
- ENG (endoglin)
- EPS8L2 (EPS8 signaling adaptor L2)
- FLVCR2 (FLVCR choline and putative heme transporter 2)
- GAA (alpha glucosidase)
- GADD45B (growth arrest and DNA damage inducible beta)
- GLMP (glycosylated lysosomal membrane protein)
- GRN (granulin precursor)
- GSDMD (gasdermin D)
- HELZ2 (helicase with zinc finger 2)
- HMOX1 (heme oxygenase 1)
- HSD3B7 (hydroxy-delta-5-steroid dehydrogenase, 3 beta- and steroid delta-isomerase 7)
- ICAM1 (intercellular adhesion molecule 1)
- IER3 (immediate early response 3)
- IFI30 (IFI30 lysosomal thiol reductase)
- IFI35 (interferon induced protein 35)
- IFITM3 (interferon induced transmembrane protein 3)
- IL15RA (interleukin 15 receptor subunit alpha)
- IL1R1 (interleukin 1 receptor type 1)
- IL4R (interleukin 4 receptor)
- IL6 (interleukin 6)
- ITPKC (inositol-trisphosphate 3-kinase C)
- JUNB (JunB proto-oncogene, AP-1 transcription factor subunit)
- LGALS3 (galectin 3)
- LRP10 (LDL receptor related protein 10)
- LTBR (lymphotoxin beta receptor)
- MAP3K6 (mitogen-activated protein kinase kinase kinase 6)
- MGAT1 (alpha-1,3-mannosyl-glycoprotein 2-beta-N-acetylglucosaminyltransferase)
- MVP (major vault protein)
- MYD88 (MYD88 innate immune signal transduction adaptor)
- NAGLU (N-acetyl-alpha-glucosaminidase)
- NFKB2 (nuclear factor kappa B subunit 2)
- NFKBIA (NFKB inhibitor alpha)
- NUCB1 (nucleobindin 1)
- PARP10 (poly(ADP-ribose) polymerase family member 10)
- PARP12 (poly(ADP-ribose) polymerase family member 12)
- PLD2 (phospholipase D2)
- PML (PML nuclear body scaffold)
- RAB20 (RAB20, member RAS oncogene family)
- RELA (RELA proto-oncogene, NF-kB subunit)
- RELB (RELB proto-oncogene, NF-kB subunit)
- RHBDF2 (rhomboid 5 homolog 2)
- RRAS (RAS related)
- RRBP1 (ribosome binding protein 1)
- S100A11 (S100 calcium binding protein A11)
- SBNO2 (strawberry notch homolog 2)
- SECTM1 (secreted and transmembrane 1)
- SGSH (N-sulfoglucosamine sulfohydrolase)
- SLC16A3 (solute carrier family 16 member 3)
- SLC16A5 (solute carrier family 16 member 5)
- SLC67A1 (solute carrier family 67 member 1)
- SLC8B1 (solute carrier family 8 member B1)
- SOCS3 (suppressor of cytokine signaling 3)
- SSH3 (slingshot protein phosphatase 3)
- STAT6 (signal transducer and activator of transcription 6)
- SUSD2 (sushi domain containing 2)
- TAPBP (TAP binding protein)
- TBC1D2 (TBC1 domain family member 2)
- TCIRG1 (T cell immune regulator 1, ATPase H+ transporting V0 subunit a3)
- TGFBI (transforming growth factor beta induced)
- TICAM1 (TIR domain containing adaptor molecule 1)
- TMBIM1 (transmembrane BAX inhibitor motif containing 1)
- TMEM214 (transmembrane protein 214)
- TNFAIP2 (TNF alpha induced protein 2)
- TNFAIP3 (TNF alpha induced protein 3)
- TNFRSF1A (TNF receptor superfamily member 1A)
- TNIP1 (TNFAIP3 interacting protein 1)
- TOM1 (target of myb1 membrane trafficking protein)
- TRIM47 (tripartite motif containing 47)
- TYMP (thymidine phosphorylase)
- UNC93B1 (unc-93B1 regulator of TLR signaling)
- ZC3H12A (zinc finger CCCH-type containing 12A)
- ZFP36 (ZFP36 zinc finger CCCH-type)
- ZMYND15 (zinc finger MYND-type containing 15)

Gene set: Endometrial Stem cell:Uterus
